Regulator (lncRNA or gene): LINC00184 (long independently transcribed non-coding RNA 184)
Species: Homo sapiens
Database: LncTarD

Positively regulated targets (1):
- ANXA2 (annexin A2): Cholangiocarcinoma, ceRNA(miR-23b-3p), cell proliferation(+);cell invasion(+);cell migration(+);metabolic process(+); PMID 33913242

Targets, other relation (1):
- PTEN (phosphatase and tensin homolog): Esophageal cancer, DNA methylation, cell proliferation(+);cell migration(+);cell invasion(+);mitochondrial function(-);AKT signaling pathway(+); PMID 31201145
